Organism: Homo sapiens
Source: Gene Ontology annotations
Aspect: molecular function
Evidence codes: EXP inferred from experiment; IBA biological aspect of ancestor; IDA direct assay; IEA electronic annotation; ISS sequence or structural similarity

Genes annotated directly (7):
- ACSBG2 (acyl-CoA synthetase bubblegum family member 2): enables, IDA PMID:16762313; IEA
- ACSL1 (acyl-CoA synthetase long chain family member 1): enables, IEA; ISS; IBA
- ACSL3 (acyl-CoA synthetase long chain family member 3): enables, IEA; ISS
- ACSL4 (acyl-CoA synthetase long chain family member 4): enables, EXP PMID:21242590; IDA (occurs in arterial system smooth muscle) PMID:21242590; IDA PMID:31061331; IDA (has input arachidonate; has output arachidonoyl-CoA(4-)) PMID:31061331; 3 more
- ACSL5 (acyl-CoA synthetase long chain family member 5): enables, IEA; ISS; IBA
- ACSL6 (acyl-CoA synthetase long chain family member 6): enables, IEA; ISS; IBA
- SLC27A2 (solute carrier family 27 member 2): enables, IEA; ISS

Genes annotated directly: enables, IEA (4):
- SLC27A6 (solute carrier family 27 member 6)
- SLC27A4 (solute carrier family 27 member 4)
- SLC27A1 (solute carrier family 27 member 1)
- SLC27A3 (solute carrier family 27 member 3)

GO term: arachidonate-CoA ligase activity
Catalysis of the reaction: arachidonate + ATP + CoA = AMP + arachidonoyl-CoA + diphosphate + H+.
Identifier: GO:0047676
Parent terms: is a long-chain fatty acid-CoA ligase activity
